# Leukemia_Wilson06_15genes

Organism: Homo sapiens
Source: GeneSigDB
Tissue: Leukemia
Study organism: Human
Platform: affy_HG-U95Av2
Source paper: PMID 16597596, TableS6-21

Table S6.2. Top 15 genes predictive of cluster A membership (PDF  102 KB)

Genes (14):
CD74 COL4A5 HLA-DPA1 FOXC1 HLA-DRB3 HLA-DPB1 ACSM3 IRX5 HLA-DMA FTO CASP3 RASGRP3 SERPINB6 LTBP1
